Organism: Candidozyma auris
Source: Gene Ontology annotations
Aspect: biological process
Evidence codes: IEA electronic annotation

Genes annotated directly (1):
- B9J08_001322: acts upstream of or within, IEA

GO term: P450-containing electron transport chain
A electron transport chain in which one or more electron carriers operate to transfer electrons from donors to a cytochrome P450 protein or domain. Electron carriers operating in this chain include FAD-containing flavoproteins or domains, FMN domains, ferredoxins and cytochrome b5. The reduced cytochrome P450 functions as the terminal oxidase and participates in a wide range of biochemical pathways.
Identifier: GO:0140647
Parent terms: is a electron transport chain
